Regulator: MAFK (MAF bZIP transcription factor K)
Organism: Homo sapiens
Source: RegNetwork

Targets (468):
LUZP4, BEND7, RHBG, VAT1L, NFE2L1, KLF1, SREK1IP1, SOAT2, SLC2A5, SLC26A1, MYB, LINC00910, ACSM3, EIF6, PRKCB, TRMT1L, COPS6, HEPACAM, ZNF587, IL1RN, UTRN, LINC01749, TRIM50, SNORD12C, TTR,
RSPH14, VWF, PRAME, AFF1, TPP2, PRAME-AS, CARS1, RMI2, ITPR1, RNF5P1, LGR5, IRF2BPL, SERPINF2, ILF3-DT, NEAT1, TM4SF5, ECE1, ATG2B, CCDC86, RAB36, LZTS3, MAFK, DUSP1, SECTM1, OLA1,
NQO1, ETFB, IGFBPL1, PTPN7, AHSG, FAM171A1, TOP3B, PANX3, U2SURP, DIDO1, SFRP1, ARRDC3, ARL11, COX16, HLF, LRPPRC, LY86, FBXO17, SLC7A8, COL16A1, EYA2, TANGO2, LBR, SRP54, SIRT7,
PTCHD4, AMBP, SPOPL, SP5, HSPA1B, BAMBI, OR2F2, ZNF280B, GRHL3, MTF2, AIF1L, VWDE, TIAL1, H1-3, STIL, CROCCP2, ARL4A, ZC3H7A, PPIP5K2, G6PC1, ARVCF, RNASE4, PMF1, NLE1, OPA1,
LRRC58, AGPAT1, SELL, FBXW4P1, MRO, CEACAM1, IGFBP1, AFP, SCRT2, PPP1R3E, MARVELD3, KRT17, NFE2L3, EBI3, ITIH2, TPM1, STAT5A, ZNF175, PCK1, FARP2, RASGRP4, AJUBA, CNST, FBXW7, IGLL5,
GNB1L, SLC7A5P2, RECQL5, EPB41L2, DEFB132, SLC13A3, FRAT2, PCSK5, TRIM11, C3, FST, XPO4, SS18L1, NYNRIN, SRRM1, MAGEA6, DCAF11, CDS2, FTL, MARS1, SQSTM1, APH1A, CTSS, BACH2, RHD,
MCMBP, PPIL2, ARMC9, NFIA, MRPS18B, MDC1, SLC48A1, SGK1, MAGEA2, ZNFX1, MAGEA3, DNAJB4, SPAG6, SLC40A1, NOP53, FIBCD1, ZNF280A, FANK1, MST1, RBM4, LASP1, RBM39, ASPA, CWC27, LINC01124,
UNC45B, PI4KA, ARHGEF10L, ZCCHC2, SLC27A2, H4C16, PIM1, RNF5, TEX15, MTTP, CBX5, PRPF40A, TXNDC5, FRAT1, UGT2B7, RALGAPA2, VTRNA1-1, CXADR, WDR35, NDRG2, CDC7, PINK1, PPP1R10, RTL10, INSIG2,
ISM2, CCDC116, RNASE1, SLC4A1AP, DHX40, ITGB1BP1, ILF3, ZNF335, HLA-DMB, H4C2, VTRNA1-2, DLK1, MAN1C1, GMPS, BCL2L2, VMP1, GZF1, SNORD12, TXNDC11, IRF2BP2, GSDMB, MGME1, TIA1, NFE2L2, SCAND3,
ESPN, NT5DC2, HCG26, ZNF805, RYR1, ANG, ERCC4, LOXL3, FAM222B, ERP44, SLC67A1, RESF1, MAGEA2B, RPL13A, SAMSN1, NKX2-4, MAGEA12, ELOVL2, RSPRY1, ZNF718, LOC284788, NBPF1, CTCFL, HVCN1, JAML,
SULT1A2, CIITA, STAT5B, RO60, ZFAS1, WDTC1, TSBP1, BRCA1, ASGR2, UBR4, HLA-DPA1, PDE4DIP, MZT1, TAT, HEPH, EDN1, HMOX1, CALM1, H2AC4, RBFOX1, ZNF460, NEK6, NAT9, SNORD17, DOK1,
HOXB9, HIRA, ETV4, TMEM40, TDH, NFATC3, PIGZ, SGK2, SLC2A1, H2BC3, SLC25A20, KAZN, FOXA2, DHRS2, SNORD12B, UBXN11, FTH1, NR0B2, OR2L3, DPEP1, SSUH2, GSTA2, GTSF1L, BCAT2, USP20,
SELENOP, RNF139, CPB2, SSR1, SNAP29, FASTKD5, ABL1, ATP8B1, LRG1, PCIF1, AGXT, ZNF595, AFAP1L2, ZNF3, BTN2A3P, PTP4A1, LINC00574, PDIK1L, PPBPP2, CPN2, SNX5, SDF2L1, PSMA7, APOH, SUPT7L,
MGST2, LRP11, SEPTIN11, GSTA1, MRPL40, TRIB3, BANP, TCF12, NAGPA, ASPSCR1, AOC3, SERPINA1, P2RX6, USP18, GTF2H2, NEDD8, FOXN2, UBOX5, LIPC, MAN1A1, TRIM73, SUPT16H, CCNB1IP1, PTPRS, ARRDC3-AS1,
CSAG1, CRKL, DSCR4, EGLN3, GMPR2, AP1G1, IDUA, SKP1, MAFG, PTGS1, PIK3R1, MANBA, SULT1A1, LAMB1, HOXD1, GTSF1, SLC4A1, RREB1, NQO2, HIBADH, SERPINA10, RAET1E, CD7, TBCC, ST6GALNAC1,
TMCC1, SIAH1, GTPBP2, SEMA3A, PCNA-AS1, BACH1, TNFRSF17, GLTPD2, SPTSSA, HNRNPR, TUBB, SRSF6, SULT2A1, NUP153, GPRC5C, MAPK1, AFTPH, HLA-DPB1, AIG1, BUB1, MAP1LC3B2, MRGPRF, GDI2, IGSF1, KIF14,
SMYD3, FN1, MYEOV, POLR3E, BHLHE23, LINC00242, MMD, RIPOR3, EPB41, RABL3, TSPO, DSCR8, PSME3IP1, NOTUM, STAU1, CLTC, SERPIND1, LATS1, SLC38A12, CENPE, PECR, SCAND1, ALB, RNU4ATAC, ASGR1,
AGER, IFRD1, SLC13A5, FUT6, BCL2L11, FABP3, PRMT1, SULT1A4, PNN, STXBP6, PTRH2, YDJC, INVS, NFE2, SACK1C, FGL1, GNAZ, ST3GAL5, MIA2, TCN2, PCNA, STYK1, NUP214, SSU72, TMEM37,
ECD, FMO5, ROCK1P1, LIME1, SLC9A1, CA5A, CXCL16, HAO2, GTF2E1, CCN2, PPP2R5C, ANKRD30BL, GJA4, HYAL1, VTRNA1-3, ADH6, TMEM14C, BCR
